Organism: Escherichia coli K-12
Source: Gene Ontology annotations
Aspect: biological process
Evidence codes: IGI genetic interaction

Genes annotated directly (1):
- rpmA (50S ribosomal subunit protein L27): involved in, IGI with UniProtKB:O67650 PMID:11673426

GO term: positive regulation of ribosome biogenesis
Any process that increases the rate, frequency or extent of ribosome biogenesis. Ribosome biogenesis is the cellular process that results in the biosynthesis of constituent macromolecules, assembly, and arrangement of constituent parts of ribosome subunits.
Identifier: GO:0090070
Parent terms: is a positive regulation of cellular component biogenesis; is a regulation of ribosome biogenesis
Regulates: positively regulates ribosome biogenesis
